swimming
Homo sapiens, Gene Ontology annotations

Self-propelled movement of an organism from one location to another through water, often by means of active fin movement.

Identifier: GO:0036268
Parent terms: is a locomotion
Aspect: biological process
Evidence codes: IEA electronic annotation

Genes annotated directly (1):
- EP300 (EP300 lysine acetyltransferase): involved in, IEA
